Organism: Xenopus laevis
Source: Gene Ontology annotations
Aspect: molecular function
Evidence codes: IEA electronic annotation

Genes annotated directly (3):
- trmt1.L: enables, IEA
- trmt1.S: enables, IEA
- trmt1l.S: enables, IEA

Further genes annotated to more specific terms (6):
mettl1.L, trmt10a.L, trmt10b.S, trmt10c.L, trmt10c.S, trmt5.L

GO term: tRNA (guanine) methyltransferase activity
Catalysis of the reaction: S-adenosyl-L-methionine + guanosine in tRNA = S-adenosyl-L-homocysteine + tRNA containing methylguanine.
Identifier: GO:0016423
Synonyms: tRNA (guanosine) methyltransferase activity
Parent terms: is a tRNA methyltransferase activity; is a S-adenosylmethionine-dependent methyltransferase activity
Child terms with annotated genes: tRNA (guanine(46)-N7)-methyltransferase activity (1); tRNA (guanosine(9)-N1)-methyltransferase activity (4); tRNA (guanine(37)-N1)-methyltransferase activity (1); tRNA (guanine(26)-N2)-dimethyltransferase activity (3)
